Organism: Homo sapiens
Source: miEAA, miRTarBase mature

microRNAs (8):
- hsa-miR-1292-3p
- hsa-miR-4433a-3p
- hsa-miR-4433b-3p
- hsa-miR-4700-3p
- hsa-miR-6504-3p
- hsa-miR-6807-5p
- hsa-miR-7-5p
- hsa-miR-7151-3p

microRNA set: MS4A4A
